Disease: abdominal obesity-metabolic syndrome 1
Species: Homo sapiens
Database: Alliance of Genome Resources disease annotations
Description: An abdominal obesity-metabolic syndrome characterized by insulin resistance and hyperinsulinemia, dyslipidemia, essential hypertension, abdominal obesity, glucose intolerance or noninsulin-dependent diabetes mellitus and an increased risk of cardiovascular events.
Identifier: DOID:14221
Synonyms: AOMS1; dysmetabolic syndrome X; metabolic syndrome X
Parent terms: is a abdominal obesity-metabolic syndrome
Evidence codes: IEA electronic annotation

Associated genes (10):
- ATP2A2 (ATPase sarcoplasmic/endoplasmic reticulum Ca2+ transporting 2): implicated via orthology, IEA based on Atp2a2 (Rno)
- BAX (BCL2 associated X, apoptosis regulator): marker via orthology, IEA based on Bax (Rno)
- BCL2 (BCL2 apoptosis regulator): marker via orthology, IEA based on Bcl2 (Rno)
- FADD (Fas associated via death domain): marker via orthology, IEA based on Fadd (Rno)
- FAS (Fas cell surface death receptor): marker via orthology, IEA based on Fas (Rno)
- HSD11B1 (hydroxysteroid 11-beta dehydrogenase 1): implicated via orthology, IEA based on Hsd11b1 (Rno)
- LEP (leptin): implicated via orthology, IEA based on Lep (Mmu)
- LPL (lipoprotein lipase): implicated via orthology, IEA based on Lpl (Rno)
- TMEM18 (transmembrane protein 18): implicated via orthology, IEA based on Tmem18 (Dme)
- TP53INP1 (tumor protein p53 inducible nuclear protein 1): implicated via orthology, IEA based on Trp53inp1 (Mmu)
